Organism: Danio rerio
Source: FishEnrichr library Anatomy GeneRIF Predicted zscore
Set type: genes predicted for the term from their co-expression with genes already linked to it

Genes (43):
a2m2e, angptl2b, anxa4, apoa1a, bhmt, bmp2a, cd2ap, cd36, cdo1, cemip2, col4a6, crabp2a, dlx3b, enc3, fabp2, foxa2, foxa3, gli2a, gpx4a, greb1, hnf4a, hoxd4a, ihha, iqgap2, jupa,
lamb1a, leg1.1, lrp5, meox1, met, mst1, myo1b, net1, notch3, pllp, rpl36, sec31a, shbg, slc2a2, st3gal7, ttpa, wnt5b, yap1

Set: gut
